Alopecia, Androgenetic, 2
Homo sapiens, DisGeNET, all sources

UMLS: C2678038
Class: Disease or Syndrome

Score 0.1 to 0.3 (39):
RUNX1, EBF1, FGF5, EIF3E, IRF4, MAPT, MKLN1, OPHN1, SRD5A2, TBX15, SSPN, SLC14A2, FAM53B, EMC2, HDAC9, EDAR, FAF1, DKK2, KLF15, MEMO1, MRPS22, THADA, WNT10A, LRMDA, DPY30,
GORAB, DRAIC, CIROZ, SPPL2C, OFCC1, LINC00670, KANSL1, RSPO2, MAPT-AS1, LINC01432, ARL17B, HOXD-AS2, MKLN1-AS, GORAB-AS1
